NONHSAG044008
Homo sapiens, miEAA, NPInter precursor

microRNAs (5):
- hsa-mir-122
- hsa-mir-148a
- hsa-mir-148b
- hsa-mir-196a-2
- hsa-mir-6838
